Organism: Homo sapiens
Source: miEAA, GO Annotations indirect mature

microRNAs (23):
- hsa-miR-29b-3p
- hsa-miR-211-5p
- hsa-miR-130a-3p
- hsa-miR-633
- hsa-miR-19b-3p
- hsa-miR-24-3p
- hsa-miR-29b-1-5p
- hsa-miR-106a-5p
- hsa-miR-17-5p
- hsa-miR-422a
- hsa-miR-574-3p
- hsa-miR-122-5p
- hsa-miR-144-3p
- hsa-miR-590-5p
- hsa-miR-744-5p
- hsa-miR-185-5p
- hsa-miR-21-5p
- hsa-miR-663a
- hsa-miR-146a-5p
- hsa-miR-324-3p
- hsa-miR-675-5p
- hsa-miR-15b-5p
- hsa-miR-93-5p

microRNA set: transforming growth factor beta receptor signaling pathway involved in heart development (GO:1905313)
